# Charcot-Marie-Tooth disease type 2B

Organism: Danio rerio
Source: Alliance of Genome Resources disease annotations
Evidence codes: IEA electronic annotation

A Charcot-Marie-Tooth disease type 2 that has material basis in heterozygous mutation in the RAB7 gene on chromosome 3q21.

Associated genes (1):
- rab7a (RAB7a, member RAS oncogene family): implicated via orthology, IEA based on RAB7A (Hsa), Rab7 (Mmu)

Identifier: DOID:0110159
Synonyms: Charcot-Marie-Tooth disease, autosomal dominant, type 2B; Charcot-Marie-Tooth disease, axonal, Type 2B; Charcot-Marie-Tooth disease, neuronal, Type 2B; Charcot-Marie-Tooth Neuropathy, Type 2B; CMT 2B; CMT2B
Parent terms: is a Charcot-Marie-Tooth disease type 2; is a autosomal dominant disease
